Organism: Homo sapiens
Source: Gene Ontology annotations
Aspect: biological process
Evidence codes: IBA biological aspect of ancestor; IDA direct assay; IEA electronic annotation; IGI genetic interaction; IMP mutant phenotype; ISS sequence or structural similarity; NAS non-traceable author statement; TAS traceable author statement

Genes annotated directly (24):
- HPS6 (HPS6 biogenesis of lysosomal organelles complex 2 subunit 3): involved in, IEA
- FITM2 (fat storage inducing transmembrane protein 2): involved in, IMP PMID:32915949; IBA
- ABCB4 (ATP binding cassette subfamily B member 4): involved in, IDA PMID:17523162
- BLOC1S6 (biogenesis of lysosomal organelles complex 1 subunit 6): involved in, IEA
- SAR1B (secretion associated Ras related GTPase 1B): involved in, IDA PMID:34015269
- CCDC127 (coiled-coil domain containing 127): involved in, IMP PMID:37864924
- ANGPTL3 (angiopoietin like 3): involved in, IDA PMID:17110602
- CETP (cholesteryl ester transfer protein): involved in, IDA PMID:3818596
- HNF4A (hepatocyte nuclear factor 4 alpha): acts upstream of positive effect, IMP PMID:17827783
- THADA (THADA armadillo repeat containing): acts upstream of, IGI with UniProtKB:Q9VWB9 PMID:28399403
- ATP13A2 (ATPase cation transporting 13A2): involved in, IMP PMID:31132336
- PNPLA8 (patatin like domain 8, phospholipase A2): involved in, IMP PMID:17213206; IEA
- ACOX1 (acyl-CoA oxidase 1): involved in, IDA PMID:20195242; IGI with UniProtKB:Q9R0H0 PMID:20195242
- RBP1 (retinol binding protein 1): involved in, IMP PMID:15632377
- DDX3X (DEAD-box helicase 3 X-linked): involved in, IMP PMID:28128295
- TREM2 (triggering receptor expressed on myeloid cells 2): involved in, ISS (occurs in visceral abdominal adipose tissue); IEA
- IRS2 (insulin receptor substrate 2): involved in, TAS PMID:16814735
- APOA4 (apolipoprotein A4): involved in, IDA PMID:3095477
- PPARG (peroxisome proliferator activated receptor gamma): involved in, TAS PMID:9113987
- OR10J5 (olfactory receptor family 10 subfamily J member 5): involved in, IMP PMID:28842679; IEA
- STING1 (stimulator of interferon response cGAMP interactor 1): involved in, NAS PMID:40861013
- SURF4 (surfeit 4): involved in, IDA PMID:34015269
- G6PC1 (glucose-6-phosphatase catalytic subunit 1): involved in, IEA
- NFE2L1 (NFE2 like bZIP transcription factor 1): involved in, ISS PMID:22586274

Genes annotated directly: involved in, IBA (15):
ABHD4, ABHD5, ABHD8, ADCK1, CLN8, FITM1, PNPLA1, PNPLA2, PNPLA3, PNPLA4, PNPLA5, TLCD3A, TLCD3B, TLCD4, TM6SF2

Genes annotated directly: involved in, ISS; IEA (8):
- ABCB11 (ATP binding cassette subfamily B member 11)
- CEBPA (CCAAT enhancer binding protein alpha)
- MTCH2 (mitochondrial carrier 2)
- NR1D2 (nuclear receptor subfamily 1 group D member 2)
- NR1H3 (nuclear receptor subfamily 1 group H member 3)
- RAB30 (RAB30, member RAS oncogene family)
- USF1 (upstream transcription factor 1)
- USF2 (upstream transcription factor 2, c-fos interacting)

Genes annotated directly: involved in, ISS (4):
- MIR128-1 (microRNA 128-1)
- MIR148A (microRNA 148a)
- FBXW7 (F-box and WD repeat domain containing 7)
- ZBTB20 (zinc finger and BTB domain containing 20)

Complexes and other annotated entities (1):
- STING complex: involved in, NAS PMID:40861013

Further genes annotated to more specific terms (138):
- ABCA1 (ATP binding cassette subfamily A member 1)
- ABCA2 (ATP binding cassette subfamily A member 2)
- ABCA3 (ATP binding cassette subfamily A member 3)
- ABCA5 (ATP binding cassette subfamily A member 5)
- ABCD1 (ATP binding cassette subfamily D member 1)
- ABCG1 (ATP binding cassette subfamily G member 1)
- ABCG4 (ATP binding cassette subfamily G member 4)
- ABCG5 (ATP binding cassette subfamily G member 5)
- ABCG8 (ATP binding cassette subfamily G member 8)
- ACACB (acetyl-CoA carboxylase beta)
- ACSM1 (acyl-CoA synthetase medium chain family member 1)
- ACSM2A (acyl-CoA synthetase medium chain family member 2A)
- ACSM3 (acyl-CoA synthetase medium chain family member 3)
- ADORA1 (adenosine A1 receptor)
- AKR1C1 (aldo-keto reductase family 1 member C1)
- ANGPTL4 (angiopoietin like 4)
- ANGPTL8 (angiopoietin like 8)
- APOA1 (apolipoprotein A1)
- APOA2 (apolipoprotein A2)
- APOA5 (apolipoprotein A5)
- APOB (apolipoprotein B)
- APOC1 (apolipoprotein C1)
- APOC2 (apolipoprotein C2)
- APOC3 (apolipoprotein C3)
- APOC4 (apolipoprotein C4)
- APOE (apolipoprotein E)
- APOM (apolipoprotein M)
- C1QTNF3 (C1q and TNF related 3)
- CAV1 (caveolin 1)
- CAV3 (caveolin 3)
- CD24 (CD24 molecule)
- CES1 (carboxylesterase 1)
- CNBP (CCHC-type zinc finger nucleic acid binding protein)
- CYP39A1 (cytochrome P450 family 39 subfamily A member 1)
- CYP7A1 (cytochrome P450 family 7 subfamily A member 1)
- CYP7B1 (cytochrome P450 family 7 subfamily B member 1)
- DCTN1 (dynactin subunit 1)
- DGAT1 (diacylglycerol O-acyltransferase 1)
- DGAT2 (diacylglycerol O-acyltransferase 2)
- DISP3 (dispatched RND transporter family member 3)
- EHD1 (EH domain containing 1)
- ENPP7 (ectonucleotide pyrophosphatase/phosphodiesterase 7)
- EPHX2 (epoxide hydrolase 2)
- FABP3 (fatty acid binding protein 3)
- FBN1 (fibrillin 1)
- FGFR4 (fibroblast growth factor receptor 4)
- FUNDC2 (FUN14 domain containing 2)
- FURIN (furin, paired basic amino acid cleaving enzyme)
- GCKR (glucokinase regulator)
- GPHRA (golgi pH regulator A)
- GPHRB (golgi pH regulator B)
- GPIHBP1 (glycosylphosphatidylinositol anchored high density lipoprotein binding protein 1)
- GRAMD1B (GRAM domain containing 1B)
- HDAC9 (histone deacetylase 9)
- HSDL2 (hydroxysteroid dehydrogenase like 2)
- IL18 (interleukin 18)
- INS (insulin)
- INSIG1 (insulin induced gene 1)
- LAMTOR1 (late endosomal/lysosomal adaptor, MAPK and MTOR activator 1)
- LCAT (lecithin-cholesterol acyltransferase)
- LDAH
- LDLR (low density lipoprotein receptor)
- LDLRAP1 (low density lipoprotein receptor adaptor protein 1)
- LIMA1 (LIM domain and actin binding 1)
- LIPC (lipase C, hepatic type)
- LIPG (lipase G, endothelial type)
- LPL (lipoprotein lipase)
- LRP5 (LDL receptor related protein 5)
- MALL (mal, T cell differentiation protein like)
- MAP2K1 (mitogen-activated protein kinase kinase 1)
- MED13 (mediator complex subunit 13)
- MINAR2 (membrane integral NOTCH2 associated receptor 2)
- MIR132 (microRNA 132)
- MIR144 (microRNA 144)
- MIR182 (microRNA 182)
- MIR185 (microRNA 185)
- MIR19B1 (microRNA 19b-1)
- MIR208A (microRNA 208a)
- MIR27B (microRNA 27b)
- MIR302A (microRNA 302a)
- MIR30C1 (microRNA 30c-1)
- MIR33A (microRNA 33a)
- MIR33B (microRNA 33b)
- MIR34A (microRNA 34a)
- MIR379 (microRNA 379)
- MIR590 (microRNA 590)
- MLXIPL (MLX interacting protein like)
- MTLN (mitoregulin)
- MTTP (microsomal triglyceride transfer protein)
- MYLIP (myosin regulatory light chain interacting protein)
- NEGR1 (neuronal growth regulator 1)
- NPC1 (NPC intracellular cholesterol transporter 1)
- NPC1L1 (NPC1 like intracellular cholesterol transporter 1)
- NPC2 (NPC intracellular cholesterol transporter 2)
- NR1D1 (nuclear receptor subfamily 1 group D member 1)
- NR1H2 (nuclear receptor subfamily 1 group H member 2)
- NR1H4 (nuclear receptor subfamily 1 group H member 4)
- ORMDL1 (ORMDL sphingolipid biosynthesis regulator 1)
- ORMDL2 (ORMDL sphingolipid biosynthesis regulator 2)
- ORMDL3 (ORMDL sphingolipid biosynthesis regulator 3)
- OSBPL10 (oxysterol binding protein like 10)
- OSBPL11 (oxysterol binding protein like 11)
- OSBPL1A (oxysterol binding protein like 1A)
- OSBPL8 (oxysterol binding protein like 8)
- OSBPL9 (oxysterol binding protein like 9)
- PCSK5 (proprotein convertase subtilisin/kexin type 5)
- PCSK9 (proprotein convertase subtilisin/kexin type 9)
- PLA2G10 (phospholipase A2 group X)
- PLA2G12B (phospholipase A2 group XIIB)
- PLPP6 (phospholipid phosphatase 6)
- PNLIP (pancreatic lipase)
- PNLIPRP1 (pancreatic lipase related protein 1)
- PNLIPRP2 (pancreatic lipase related protein 2 (gene/pseudogene))
- PNLIPRP3 (pancreatic lipase related protein 3)
- POLD1 (DNA polymerase delta 1, catalytic subunit)
- PRKAA1 (protein kinase AMP-activated catalytic subunit alpha 1)
- PRKAA2 (protein kinase AMP-activated catalytic subunit alpha 2)
- RAB18 (RAB18, member RAS oncogene family)
- RAB7A (RAB7A, member RAS oncogene family)
- RALY (RALY heterogeneous nuclear ribonucleoprotein)
- RCN3 (reticulocalbin 3)
- RILP (Rab interacting lysosomal protein)
- RORA (RAR related orphan receptor A)
- RTN4 (reticulon 4)
- SCARB1 (scavenger receptor class B member 1)
- SIRT1 (sirtuin 1)
- SLC25A27 (solute carrier family 25 member 27)
- SLC25A46 (solute carrier family 25 member 46)
- SOAT1 (sterol O-acyltransferase 1)
- SOAT2 (sterol O-acyltransferase 2)
- TLCD1 (TLC domain containing 1)
- TLCD2 (TLC domain containing 2)
- TMEM97 (transmembrane protein 97)
- TSKU (tsukushi, small leucine rich proteoglycan)
- TSPO (translocator protein)
- TTC39B (tetratricopeptide repeat domain 39B)
- VAPA (VAMP associated protein A)
- XBP1 (X-box binding protein 1)

GO term: lipid homeostasis
Any process involved in the maintenance of an internal steady state of lipid within an organism or cell.
Identifier: GO:0055088
Parent terms: is a chemical homeostasis
Child terms with annotated genes: fatty acid homeostasis (16); acylglycerol homeostasis (49); phospholipid homeostasis (17); sterol homeostasis (112); intracellular sphingolipid homeostasis (5)
